t61-colon_female_2w
Rattus norvegicus (genes given as human orthologs), Harmonizome dataset MoTrPAC Rat Endurance Exercise Training

rat tissue sample identified by [tissue]_[sex]_[age in weeks] (Molecular Transducers of Physical Activity Consortium)

Set type: tissue sample
Association: gene-tissue sample association by differential expression of gene across tissue samples
Measurement: gene expression by RNA-seq

High expression (89):
WT1 LEKR1 FRRS1L ROBO4 TRPM8 SLC44A2 SIPA1 RGS19 MACF1 KCNAB3 GPR22 DENND4B CLU OXTR ABHD3 SH2D3C FMNL1 CHD3 EPOP FBXO39 CARMIL2 TCERG1L MTMR7 PPP1R16B FYN
TAF6L IL9R GRID1 FLI1 KIAA1549 HDAC9 ZNF318 MAP4K2 INHBB TCTN1 IFFO1 NCR3 CHRNB2 TRAF3 HOXB6 CLDN1 ESR1 VAV2 FAM78A PCED1B DENND1C ST6GAL1 ARHGDIB COL6A6 PLPPR4
NRROS FAM168A RASAL3 BACH2 RFTN1 TRAFD1 FBXO2 FBXO16 KCNQ5 SRMS PI4K2A LY9 NTNG2 SLC22A5 FMNL3 JAK3 ANXA3 EHD3 LRP2 SSBP2 RASAL1 ARHGAP45 SLC66A1 ZFYVE19 SH2B3
AP1M1 PLEKHN1 BRAT1 TMEM116 SMARCB1 FNBP1 AKNA GIMAP6 GIT2 AKAP8L EFNA5 PIM2 NFIC SSTR3

Low expression (51):
- PSMB10 (proteasome 20S subunit beta 10)
- CPA2 (carboxypeptidase A2)
- CPA1 (carboxypeptidase A1)
- CEL (carboxyl ester lipase)
- CCDC187 (coiled-coil domain containing 187)
- TEX15 (testis expressed 15, meiosis and synapsis associated)
- TM7SF3 (transmembrane 7 superfamily member 3)
- FA2H (fatty acid 2-hydroxylase)
- DPEP1 (dipeptidase 1)
- CTRC (chymotrypsin C)
- CFAP20DC (CFAP20 domain containing)
- NR1I4 (nuclear receptor subfamily 1 group I member 4)
- CCNA1 (cyclin A1)
- SLC4A10 (solute carrier family 4 member 10)
- NCAPD2 (non-SMC condensin I complex subunit D2)
- LHFPL1 (LHFPL tetraspan subfamily member 1)
- PSMG2 (proteasome assembly chaperone 2)
- SLC9A3 (solute carrier family 9 member A3)
- BECN1 (beclin 1)
- ST3GAL1 (ST3 beta-galactoside alpha-2,3-sialyltransferase 1)
- SPTSSB (serine palmitoyltransferase small subunit B)
- MMD2 (monocyte to macrophage differentiation associated 2)
- MRPL46 (mitochondrial ribosomal protein L46)
- SLC4A2 (solute carrier family 4 member 2)
- SMC2 (structural maintenance of chromosomes 2)
- BUB3 (BUB3 mitotic checkpoint protein)
- FOXM1 (forkhead box M1)
- SLC27A4 (solute carrier family 27 member 4)
- PHF14 (PHD finger protein 14)
- IL1R2 (interleukin 1 receptor type 2)
- ATP1A1 (ATPase Na+/K+ transporting subunit alpha 1)
- H2AX (H2A.X variant histone)
- AURKA (aurora kinase A)
- APLN (apelin)
- CD320 (CD320 molecule)
- DAAM2 (dishevelled associated activator of morphogenesis 2)
- CCDC77 (coiled-coil domain containing 77)
- TM9SF1 (transmembrane 9 superfamily member 1)
- CAMKV (CaM kinase like vesicle associated)
- RRM1 (ribonucleotide reductase catalytic subunit M1)
- CKAP5 (cytoskeleton associated protein 5)
- NCAPD3 (non-SMC condensin II complex subunit D3)
- PRKG2 (protein kinase cGMP-dependent 2)
- HMGB2 (high mobility group box 2)
- NDC1 (NDC1 transmembrane nucleoporin)
- NUCKS1 (nuclear casein kinase and cyclin dependent kinase substrate 1)
- NSUN7 (NOP2/Sun RNA methyltransferase family member 7)
- AHCYL2 (adenosylhomocysteinase like 2)
- RNF212 (ring finger protein 212)
- SELENOI (selenoprotein I)
- ANKRD54 (ankyrin repeat domain 54)
